Organism: Bos taurus
Source: Gene Ontology annotations
Aspect: molecular function
Evidence codes: IBA biological aspect of ancestor; IEA electronic annotation

Genes annotated directly (1):
- TRMU (tRNA mitochondrial 2-thiouridylase): enables, IEA; IBA

GO term: tRNA-5-taurinomethyluridine 2-sulfurtransferase activity
Catalysis of 5-taurinomethyluridine in tRNA + a [protein]-S-sulfanylcysteine + ATP + a reduced electron acceptor = a 5-taurinomethyl-2-thiouridine in tRNA + a [protein]-L-cysteine + AMP + an oxidized electron acceptor + diphosphate + H+.
Identifier: GO:0061708
Parent terms: is a sulfurtransferase activity; is a catalytic activity, acting on a tRNA
